decreased splenocyte number
Mus musculus, Mouse Genome Informatics, Mammalian Phenotype annotations of single-gene genotypes

reduction in the expected number of cells of the spleen

Identifier: MP:0009339
Synonyms: decreased spleen cell number; reduced spleen cell number; reduced splenocyte number
Parent terms: is a abnormal splenocyte number

Genes whose perturbation gives this phenotype (29):
- Akap13 (A kinase anchor protein 13): Akap13<tm1Segj>/Akap13<+> PMID:19211510
- Apc (APC, WNT signaling pathway regulator): Apc<Min>/Apc<+> PMID:20084116
- Asah1 (N-acylsphingosine amidohydrolase 1): Asah1<tm1.2Geno>/Asah1<tm1.2Geno> PMID:29908121
- Atm (ataxia telangiectasia mutated): Atm<tm1Fwa>/Atm<tm1Fwa> PMID:10716718
- Blnk (B cell linker): Blnk<tm1Achn>/Blnk<tm1Achn> PMID:10583957
- Btk (Bruton agammaglobulinemia tyrosine kinase): Btk<xid>/Y PMID:805203; Btk<xid>/Btk<xid> PMID:805203
- Cd34 (CD34 antigen): Cd34<tm1Lal>/Cd34<tm1Lal> PMID:8555469
- Dclre1c (DNA cross-link repair 1C): Dclre1c<tm2.2Jpdv>/Dclre1c<tm2.2Jpdv> PMID:19692705
- Flt3 (FMS-like tyrosine kinase 3): Flt3<m1Btlr>/Flt3<m1Btlr> PMID:20457904
- Fos (Fos proto-oncogene, AP-1 transcription factor subunit): Fos<tm1Wag>/Fos<tm1Wag> PMID:1465144
- Ikzf1 (IKAROS family zinc finger 1): Ikzf1<tm2Kge>/Ikzf1<tm2Kge> PMID:8986714
- Lep (leptin): Lep<ob>/Lep<ob> PMID:20068132
- Lepr (leptin receptor): Lepr<tm4Mgmj>/Lepr<tm4Mgmj> PMID:20068132
- Lig4 (ligase IV, DNA, ATP-dependent): Lig4<tm2.1Fwa>/Lig4<tm2.1Fwa> PMID:20133615
- Mtor (mechanistic target of rapamycin kinase): Mtor<chino>/Mtor<chino> PMID:24336796
- Patz1 (POZ (BTB) and AT hook containing zinc finger 1): Patz1<tm1.1Welm>/Patz1<tm1.1Welm> PMID:20383150
- Paxx (non-homologous end joining factor): Paxx<em1Spj>/Paxx<em1Spj> PMID:27798842
- Pole3 (polymerase (DNA directed), epsilon 3 (p17 subunit)): Pole3<em1Tbo>/Pole3<em1Tbo> PMID:32553171; Pole3<em2Tbo>/Pole3<em2Tbo> PMID:32553171; Pole3<em3Tbo>/Pole3<em3Tbo> PMID:32553171; 1 more
- Prkdc (protein kinase, DNA activated, catalytic polypeptide): Prkdc<tm1Fwa>/Prkdc<tm1Fwa> PMID:31795137
- Rftn1 (raftlin lipid raft linker 1): Rftn1<tm1Ayos>/Rftn1<tm1Ayos> PMID:19414744
- Rnf8 (ring finger protein 8): Rnf8<Gt(RRR260)Byg>/Rnf8<Gt(RRR260)Byg> PMID:20385750; Rnf8<Gt(AS0574)Wtsi>/Rnf8<Gt(AS0574)Wtsi> PMID:20385750
- Stat5a (signal transducer and activator of transcription 5A): Stat5a<tm1Mam>/Stat5a<tm1Mam> PMID:9841920
- Stat5b (signal transducer and activator of transcription 5B): Stat5b<tm1Hwd>/Stat5b<tm1Hwd> PMID:9841920
- Tcra (T cell receptor alpha chain): Tcra<Ln1Ogu>/Tcra<+> PMID:17785826
- Themis (thymocyte selection associated): Themis<tm1Hasu>/Themis<tm1Hasu> PMID:19805304
- Twsg1 (twisted gastrulation BMP signaling modulator 1): Twsg1<tm1Nosa>/Twsg1<tm1Nosa> PMID:12665593
- Usp28 (ubiquitin specific peptidase 28): Usp28<Gt(EUCE0037g10)Hmgu>/Usp28<Gt(EUCE0037g10)Hmgu> PMID:24687851
- Zeb1 (zinc finger E-box binding homeobox 1): Zeb1<tm1Yhi>/Zeb1<tm1Yhi> PMID:9126927
- Zfp36l2 (zinc finger protein 36, C3H type-like 2): Zfp36l2<tm2Pjb>/Zfp36l2<tm2Pjb> PMID:19633199
